# EFHC1

Organism: Homo sapiens
Source: miEAA, miRTarBase mature

microRNAs (33):
hsa-miR-1277-5p hsa-miR-17-5p hsa-miR-190a-3p hsa-miR-3155a hsa-miR-3155b hsa-miR-3163 hsa-miR-3177-5p hsa-miR-3183 hsa-miR-3667-3p hsa-miR-3668 hsa-miR-3922-5p hsa-miR-4723-3p hsa-miR-4732-5p hsa-miR-4753-5p hsa-miR-4755-3p hsa-miR-484 hsa-miR-493-5p hsa-miR-5011-5p hsa-miR-513c-5p hsa-miR-514b-5p hsa-miR-520f-5p hsa-miR-5580-3p hsa-miR-6734-3p hsa-miR-6758-5p hsa-miR-6769b-3p
hsa-miR-6780a-3p hsa-miR-6832-5p hsa-miR-6856-5p hsa-miR-6868-3p hsa-miR-6881-3p hsa-miR-7110-3p hsa-miR-7111-3p hsa-miR-7852-3p
